X-prolyl aminopeptidase 2 (XPNPEP2)
Therapeutic Target Database, literature-reported target

Gene: XPNPEP2
Synonyms: mAmP; Xaa-Pro aminopeptidase 2; X-Pro aminopeptidase 2; Membrane-bound aminopeptidase P; Membrane-bound AmP; Membrane-bound APP; Aminoacylproline aminopeptidase
EC number: EC 3.4.11.9
Function: Membrane-bound metalloprotease which catalyzes the removal of a penultimate prolyl residue from the N-termini of peptides, such as Arg-Pro-Pro. May play a role in the metabolism of the vasodilator bradykinin.

Drugs by highest clinical status
Investigative: PMID10395480C6 (inhibitor)
